Pathway: S1P5 pathway
Species: Mus musculus
Database: NCI-Nature Pathway Interaction Database, Enrichment Map gene sets
Note: members projected from human orthologs

Genes (8):
Gna12, Gnai1, Gnai2, Gnai3, Gnao1, Gnaz, Rhoa, S1pr5
